# POLR1B (RNA polymerase I subunit B)

Organism: Homo sapiens
Source: RegNetwork

Targets (6):
RRN3, NFKBIB, POLR1B, ESR1, POLR1E, EIF3L
